# KLF13

Organism: Homo sapiens
Source: Harmonizome dataset Pathway Commons Protein-Protein Interactions
Set type: interacting protein
Association: protein-protein associations from low-throughput or high-throughput protein-protein interaction data
Measurement: association by data aggregation

Kruppel-like factor 13. KLF13 belongs to a family of transcription factors that contain 3 classical zinc finger DNA-binding domains consisting of a zinc atom tetrahedrally coordinated by 2 cysteines and 2 histidines (C2H2 motif). These transcription factors bind to GC-rich sequences and related GT and CACCC boxes (Scohy et al., 2000 [PubMed 11087666]).[supplied by OMIM, Mar 2008] (NCBI Entrez Gene Database, 51621)

Genes (14):
- PRP4K (pre-mRNA processing factor kinase PRP4K)
- SERPINH1 (serpin family H member 1)
- SIN3A (SIN3 transcription regulator family member A)
- EP300 (EP300 lysine acetyltransferase)
- CREBBP (CREB binding lysine acetyltransferase)
- NRF1 (nuclear respiratory factor 1)
- GATA6 (GATA binding protein 6)
- SREBF1 (sterol regulatory element binding transcription factor 1)
- SH3KBP1 (SH3 domain containing kinase binding protein 1)
- SREBF2 (sterol regulatory element binding transcription factor 2)
- KAT2B (lysine acetyltransferase 2B)
- UBC (ubiquitin C)
- PCBD1 (pterin-4 alpha-carbinolamine dehydratase 1)
- GATA4 (GATA binding protein 4)

Link: http://www.ncbi.nlm.nih.gov/gene/51621
